Hemoptysis
Homo sapiens, Enrichr library DisGeNET

Set type: genes associated with a disease
Resource: https://www.disgenet.org

Genes (9):
PTPN22, HLA-DPB1, COL3A1, BMPR2, DNASE1L3, PRTN3, IL4, TNF, CTLA4
